Organism: Caenorhabditis elegans
Source: WormEnrichr library GO Biological Process GeneRIF Predicted zscore
Set type: genes predicted for the term from their co-expression with genes already linked to it

Genes (200):
AC3.5, ace-2, acn-1, acs-5, acy-3, adt-2, alh-3, alp-1, ampd-1, atgp-1, bar-1, best-14, bli-3, blmp-1, C01B9.1, C04E12.4, C05C8.7, C14A4.12, C14H10.3, C18A11.3, C18B2.5, C34F6.10, camt-1, cdh-1, ceh-18,
clc-8, clec-72, cor-1, cpna-1, cpna-2, cpz-2, csq-1, cst-2, ctsa-2, dapk-1, dct-6, deb-1, dec-7, dhcr-24, dig-1, dnbp-1, dpf-1, dpyd-1, dre-1, dsc-4, dys-1, eat-17, eat-6, eef-1A.2, egl-19,
egl-44, egl-8, emb-9, eps-8, exc-5, F07A11.4, F09B12.3, F13D11.4, F13D2.1, F14B8.5, F21C10.7, F28C1.3, F43B10.1, F46G10.2, F47G3.1, F53B3.6, F55H12.3, fbxl-4, fdgt-1, fig-1, fln-2, fut-8, gap-1, gas-1, gei-1,
gfrl-1, glt-1, gly-6, gon-1, gon-2, grh-1, gtl-1, H43E16.1, haf-4, haf-9, hda-4, hif-1, him-4, hir-1, hlb-1, hum-4, hum-6, ifb-1, ifb-2, ifd-1, ifo-1, ifp-1, inx-16, itx-1, jph-1,
K02F3.2, K09A9.6, kcc-1, kcc-2, ketn-1, kin-2, kin-29, klf-1, klp-4, let-805, lfe-2, lin-14, lin-2, lrp-1, maph-1.1, math-26, mbl-1, mca-3, mct-4, meic-1, mlk-1, mrp-1, mth-1, mua-3, mua-6,
mxt-1, myo-3, myrf-1, ncr-1, ncx-2, nep-17, nep-2, nep-22, nhl-1, nhr-41, nhr-45, nhr-5, nra-4, nrfl-1, oac-46, pan-1, par-1, pat-12, pat-2, pcp-3, pes-7, pgp-10, pgp-3, plc-1, plc-2,
ptc-3, ptp-1, ptr-21, R07E3.1, R09H10.5, rskn-2, scav-1, shn-1, sma-9, smp-2, soc-2, sorb-1, sptl-2, srap-1, srlf-32, T01E8.1, T04B8.5, T12D8.9, T16G12.1, T19D12.1, T21B6.3, T23F2.2, tax-6, tep-1, tmem-24,
tns-1, trak-1, tub-2, tyr-6, ucr-2.2, unc-22, unc-44, unc-53, unc-68, unc-82, unc-83, unc-89, vab-10, vab-19, vha-11, vha-15, vha-20, wdr-62, xdh-1, Y16B4A.2, Y54F10AM.8, Y65B4BL.1, ZC190.4, ZK121.2, zoo-1

Gene list: fibroblast growth factor receptor signaling pathway (GO:0008543)
